Organism: Drosophila melanogaster
Source: FlyEnrichr library GO Biological Process GeneRIF Predicted zscore
Set type: genes predicted for the term from their co-expression with genes already linked to it

Genes (122):
- gbb (glass bottom boat)
- Cad99C (Cadherin 99C)
- Doc2 (Dorsocross2)
- wg (wingless)
- trn (tartan)
- fw (furrowed)
- ihog (interference hedgehog)
- emc (extra macrochaetae)
- CBP (sarcoplasmic calcium-binding protein)
- wnd (wallenda)
- dpp (decapentaplegic)
- fz2 (frizzled 2)
- so (sine oculis)
- nub (nubbin)
- noc (no ocelli)
- Delta (delta)
- Ser (Serrate)
- rols (rolling pebbles)
- tnc (tenectin)
- numb (numb)
- Cad96Ca (Cadherin 96Ca)
- Nrx-IV (Neurexin IV)
- pon (partner of numb)
- sinu (sinuous)
- eyg (eyegone)
- N (Notch)
- mth (methuselah)
- salm (spalt major)
- ab (abrupt)
- grn (grain)
- AGO1 (Argonaute-1)
- Tollo (tollo)
- ci (cubitus interruptus)
- tara (taranis)
- Toll-7 (Toll-7)
- bowl (brother of odd with entrails limited)
- shf (shifted)
- rn (rotund)
- TfAP-2 (Transcription factor AP-2)
- mthl5 (methuselah-like 5)
- EcR (Ecdysone receptor)
- PlexB (Plexin B)
- bou (boudin)
- Inx2 (Innexin 2)
- fra (frazzled)
- pk (prickle)
- Inx3 (Innexin 3)
- Fas3 (Fasciclin 3)
- sdk (sidekick)
- vari (varicose)
- en (engrailed)
- ft (fat)
- B-H2 (BarH2)
- robo2 (roundabout 2)
- comm (commissureless)
- lbl (ladybird late)
- nkd (naked cuticle)
- sano (serrano)
- dally (division abnormally delayed)
- hbs (hibris)
- B-H1 (BarH1)
- hh (hedgehog)
- Gfat1 (Glutamine:fructose-6-phosphate aminotransferase 1)
- sn (singed)
- sd (scalloped)
- Egfr (Epidermal growth factor receptor)
- rst (roughest)
- stan (starry night)
- dlp (dally-like)
- Wnt5 (Wnt oncogene analog 5)
- Antp (Antennapedia)
- crb (crumbs)
- fz (frizzled)
- Dad (Daughters against dpp)
- ogre (optic ganglion reduced)
- hth (homothorax)
- fj (four-jointed)
- tkv (thickveins)
- Dlish (Dachs ligand with SH3s)
- Sema2b (Semaphorin 2b)
- Cirl (Calcium-independent receptor for alpha-latrotoxin)
- hid (head involution defective)
- esn (espinas)
- Act5C (Actin 5C)
- fng (fringe)
- ed (echinoid)
- ara (araucan)
- Nrg (Neuroglian)
- CtBP (C-terminal Binding Protein)
- Dll (Distal-less)
- exd (extradenticle)
- drl (derailed)
- mew (multiple edematous wings)
- Gli (Gliotactin)
- mid (midline)
- sas (stranded at second)
- Lrt (Leucine-rich tendon-specific protein)
- Lac (Lachesin)
- br (broad)
- mirr (mirror)
- mav (maverick)
- H15 (H15)
- shg (shotgun)
- heph (hephaestus)
- 18w (18 wheeler)
- kkv (krotzkopf verkehrt)
- elB (elbow B)
- Eogt (EGF-domain O-GlcNAc transferase)
- knk (knickkopf)
- ss (spineless)
- jing (jing)
- qsm (quasimodo)
- salr (spalt-related)
- TBPH (TAR DNA-binding protein-43 homolog)
- Hsp27 (Heat shock protein 27)
- GILT1 (Gamma-interferon-inducible lysosomal thiol reductase 1)
- ds (dachsous)
- Psi (P-element somatic inhibitor)
- gukh (GUK-holder)
- uif (uninflatable)
- ec (echinus)
- grh (grainy head)

Set: leg disc development (GO:0035218)
